nervus corporis cardiaci
Drosophila melanogaster, Alliance of Genome Resources curated wild-type expression

Nerve that connects the corpus cardiacum to the brain (de Velasco et al., 2004; Dirksen et al., 2008; Mahishi and Huetteroth, 2019). These nerves contain the axons of neurosecretory cells of the central nervous system projecting to the ring gland and aorta (Hartenstein, 2006; de Velasco et al., 2007; Dirksen et al., 2008; Huckesfeld et al., 2021).

Identifier: FBbt:00049645
Synonyms: NCC; nerve of the corpus cardiacum
Parent terms: is a nerve
Child terms with annotated genes: nervus corporis cardiaci I (1); nervus corporis cardiaci II (1)

Genes expressed here (1):
- rk (rickets): (adult stage, in situ reporter) PMID:30344016

Further genes annotated to more specific terms (2):
- Fas2 (Fasciclin 2)
- ITP (Ion transport peptide)
